abnormal development of hindgut
Xenopus laevis, Xenbase phenotype annotations

An abnormal development of the hindgut.

Identifier: XPO:0131986

Genes whose perturbation gives this phenotype (6):
- dkk1.L (dickkopf WNT signaling pathway inhibitor 1 L homeolog): mRNA injection PMID:18981481
- dkk1.S (dickkopf WNT signaling pathway inhibitor 1 S homeolog): mRNA injection PMID:18981481
- dvl2.L (dishevelled segment polarity protein 2 L homeolog): mRNA injection PMID:18981481
- dvl2.S (dishevelled segment polarity protein 2 S homeolog): mRNA injection PMID:18981481
- sfrp5.L (secreted frizzled-related protein 5 L homeolog): morpholino injection PMID:18981481; mRNA injection PMID:18981481
- sfrp5.S (secreted frizzled-related protein 5 S homeolog): morpholino injection PMID:18981481; mRNA injection PMID:18981481
